# SNUC1

Organism: Homo sapiens
Source: Harmonizome dataset DepMap CRISPR Gene Dependency
Set type: cell line
Association: gene-cell line associations by sensitivity of cell line to gene knockdown
Measurement: relative cell proliferation

Colon Adenocarcinoma cell line (Cancer Dependency Map)

Genes (1471):
ABCA9 ZNF721 BKGD GSKIP OSTN IL33R STATH FEZF1 ZNF391 ZNF57 C1orf87 GPR34 KERA IFNGR1 TBC1D19 SERINC1 RNF170 COL4A5 PIGF IL20RA METTL18 ZNF529 SNX16 GLI3 CLCN5
ASAH1 SLC17A5 RWDD2B ANXA2 HBE1 ZNF354A SNX25 SNX30 NUCB2 LEPROTL1 CD247 ACVR1 B3GALNT1 ABCC2 ZC3H12C AGTPBP1 TIGAR HMGN5 KLRG1 HMSD C1orf146 TMEM67 DEFB125 PLCZ1 ZNF160
CRYGS ERLIN1 HNF4A L2HGDH SLC25A31 GCNT2 TMTC3 UBLCP1 CD2AP MSH4 IGFL3 LPAR4 TEX30 SERPINB4 SLC35G2 LYAR PCBP3 MCHR2 CCNB3 ARHGAP32 CROT ZFP14 OSBPL2 PTPDC1 SLC9A7
DUSP21 SCAMP2 C8orf88 ANTXR1 BLTP3B MAP3K8 ING4 MDGA2 ZNF669 CYP2C18 LRIT2 HSDL2 HIGD1C SPAG16 BMP15 FCRL4 TOMM7 TCAIM POLB GLYATL1 CXorf66 PCDHA12 STON1 KLHL41 PIK3C2A
NT5C2 SCAND3 AADAC ZNF37A RPL39L C6orf163 FAM9B DENND4C ZNF429 ODF2L SPIN3 CT83 FBXL3 SPOPL MSMO1 CCNB2 ACYP2 TIGD6 ZNF600 CNST VN1R1 ZNF846 POPDC3 ACKR2 STMND1
CALM2 HEMGN CATSPERT ADIPOQ TLE2 TMEM255A PPP1R1C SETMAR SIRPB1 BBOF1 CEP83 CETN3 SLIT2 B3GALT5 BZW2 STAM NFIL3 BSPH1 PRKAA1 GRID2 MEP1A OPRPN IBSP RPRD1A ACBD7
CSN1S1 STIMATE SLITRK4 BIRC7 CCDC127 NUDT9 KRTAP10-10 NIT2 DAPL1 TSPAN3 MCOLN3 RERGL HMOX1 SPINK5 TDO2 HSF2BP PDE1A GPR139 ZNF81 TNP1 FAM47A UBE2Q2 TMEM244 ZMAT1 AKR1C4
CNTN4 ZMAT3 SLC25A53 MDH1 MAP3K2 SYT4 KRTAP26-1 TREM1 AADAT PDCL2 CCT6B IFNG ANKRD30A PATE3 SERPINI1 IGSF1 DIP2C RAD54B NTS ATP4B ERP27 ZNF709 TBCK NPY5R PCSK2
CNTNAP4 PBK STOML3 GATA6 TSPAN19 SYNDIG1L CTSC CCL13 GIPC2 CLVS2 MACO1 ZRANB3 PHYHD1 THYN1 RAPGEF5 ASXL3 CMTM6 CXorf58 SMAD2 KRTAP19-1 NAALAD2 SORD SNX10 NPVF RALGAPA2
CANX MFSD8 HDAC9 KCNJ8 TMEM243 MED12L DENND1B BIVM ZNF728 WNT8B HAPLN1 PCBD1 DUSP16 G3BP2 GRK5 NAB1 EIF4A2 CATSPER4 RCBTB1 ARHGEF15 GP1BA ZNF100 MAEL STX3 DSPP
TEX264 TSLP PCDHB10 CDX2 FASTK KCNK2 ZNF692 KLHL24 MAGEB5 ARHGDIA ARSB CCDC66 ATXN3 NIBAN2 REDIC1 ZNF45 BAG4 CD46 ADAM21 MAP9 RARRES1 TNMD ST3GAL4 ZNF79 KRT12
ACP6 TRIB1 USP46 ZNF69 CISD2 CABS1 C1orf185 ATG3 HSPBAP1 DEFB132 CCDC69 UNC5D GABRG1 TBX5 THBS4 MEPE IQGAP1 PIP INIP UBN2 AHCYL2 IFNK TRIP10 SMAD1 ZNF442
RSRC1 NOMO2 LUM ZNF844 UBOX5 TLR7 PCDHGB7 TC2N C4BPB GOLPH3L PLEKHS1 ANKRD42 OCIAD1 ZDHHC7 CYP19A1 RGS17 SAT1 MYH15 MAPK11 TRAF7 THEMIS WFDC11 TESPA1 GLYATL2 HCFC2
DDAH1 OPRL1 RFPL3 DKK4 MAN1C1 ZNF599 MGAT4A IFNW1 SSBP2 ATF2 CD58 AADACL3 TMEM234 ZNF311 MAT2B PICALM ZNF184 GABRA6 IRGM TAAR6 LRRC18 FPR3 MFF MICA LYSET
ENPEP PTBP3 SYCP2 NLRP11 MROH6 PRXL2C AKR1E2 PON2 PAPOLA FAIM BLTP1 CCL28 TAF4B CCDC181 TOP6BL ZNF233 JRKL ZNF569 AP1M2 KRTAP11-1 OARD1 ZNF180 ZNF354B AZGP1 GMFB
RBM47 PRPS1L1 MR1 FGB SLC37A3 PRSS58 MOGAT3 JAM3 CPLX3 PRCP ANKRD10 ARMCX6 SLC30A5 GCGR NEGR1 CERS6 SPATA22 EPCAM ZNF454 FBXL20 ZNF101 ZNF519 ETV7 GMEB2 SERPINA3
CNPPD1 RNF2 MTHFD2L AFTPH P4HB CHRNA6 RAB11FIP1 C10orf88 SLC22A12 ARFGAP3 MINDY3 GNAT3 KRTAP12-3 SNX1 NXF3 RGS21 SPIRE1 SET TEX101 PPDPF DOK5 GUCA1C G3BP1 FAM177B ATP6V1C2
NPPC COL4A2 AKR1A1 SLC34A3 BOLA1 INO80C MMD2 PLSCR2 CRY1 GLB1L2 PPARG AGPAT2 OCIAD2 DNAJC27 ACACB SLC4A3 PTTG1IP PAQR9 ZCCHC24 AGL ST6GAL1 FAM117B NPBWR2 MYT1 RBM46
TMEFF1 RFX4 CFAP73 GBP3 ESRP1 RIMKLB ITPR1 IRX5 MAPRE2 INSL4 CYP2C8 FBXW12 LRRC52 ASPA ZNF510 PCDHB16 PPM1B ABHD10 HP1BP3 PRPF40B LYRM7 GIMAP4 RNF186 CABP5 H4C9
LHFPL1 EZR ELSPBP1 MMP3 FKBP14 PRR15 PCGF1 HEXB IL18 ATF1 CRABP2 CORO2A PSG5 TMEM35A DYRK3 CWC27 C1GALT1C1 SLTM PNPLA8 AGPS PXYLP1 TRIML1 LTAP1 TBCCD1 TMOD4
MICAL3 SLC17A1 MOXD1 TAL2 CNIH1 ZNF229 MMAA SLC1A2 PDC POC1B ADGRF5 AP4M1 HORMAD2 GLP1R INSIG2 MAP2K1 IFI27 RFX6 RLN1 TGDS LRRC24 GPR87 HESX1 ZNF780B HOOK1
AREL1 ZNF682 JPT2 STYX ZNF667 SLC46A3 MYO5A LRP2BP POLL ANKFY1 DOCK10 ABLIM3 PLCB4 TMEM108 WFDC9 CLEC4F OTUD4 MTNR1A DNAJC7 DCXR DNASE1L3 CA1 KCNK10 TREML4 TMEM150C
TAOK3 RNASE2 IFI44L CXCR2 PLA2G4D USP3 MASP2 GCK PRPH2 QPCTL PLD6 DNAJC15 GIMAP2 ENTPD7 LMO3 NTF4 HENMT1 ALCAM ATP11C SAMD9 GRP GNPDA1 LYSMD4 ZNF155 CDK10
MS4A5 SLC6A8 TMEM187 SACK1D ZNF703 CASP1 CCDC42 CDCA7 DYNLT2B CRYBA1 METTL13 CGREF1 KIF4B C10orf90 ERG28 CIRBP CORT AP1G1 CAPG ZNF490 NXN POGLUT3 FSIP1 SHISAL2B SULT2A1
DNASE1L1 KCNA1 TBC1D24 PLXNB2 ZNF664 ZKSCAN7 TST FOCAD HTR3A SPATS2L FEM1B CPVL SYCE1 FNDC4 PIK3C2G PPM1A GPR63 FUNDC1 SLFN14 MPZ PPP2R1B TMPRSS12 C1orf94 STX1A TRDN
CBL KLRB1 PLA2G4E TCEANC2 ASCL2 GORAB KIF5B TCHHL1 NDEL1 PDE11A MAVS NUMBL C5orf52 CSNK2A1 C20orf202 MAOB ADIPOR2 ZNF250 WIPI2 CD274 TMEM208 NR0B2 ZFP64 TOR1A ENTPD3
GPR119 GUCY1A1 SLC25A29 CCDC54 TMEM184C SPACA7 TCEAL5 UGT1A1 ARMCX1 PLOD3 GAS2L1 ENOPH1 IL6 EPB41 BCL9L MAMDC4 UTP14C VDAC3 CLTRN SERINC3 TAS2R31 NHLRC4 ARMH3 ZNF774 SATB2
IL17A RALGAPB CCR5 SAMTOR CCDC158 SMKR1 OAS1 VAX1 SPATA2 RTL3 CFHR5 SPATA45 TAAR5 TLX1 PIP5K1B TMEM138 SORCS3 PCDHB13 PCMTD2 COL3A1 SLC36A4 CEACAM21 SLAMF1 MYL10 SMIM8
STK40 LRRC56 ARVCF FDFT1 NR1I2 CYTIP ARRDC4 CEACAM8 FAM3B SCYL2 HMGB2 SLC9C2 JCHAIN BBS7 HNF1A KIF13B CD69 RAB21 ETS2 ERI2 SMCO3 HIF1A SYPL1 LIN7A EFCAB5
USP29 TMEM45B RECQL ATP6V0E2 EVL SEC22A VNN1 HIC1 HES3 ADAMTS6 BPNT1 GKN1 F9 COL10A1 CHD1 KIAA1671 GRINA EVI2A LITAF CYP2F1 CAVIN2 PSMB9 FAM81B ZC3H4 CBS
NPEPL1 EFCAB7 CCDC160 LIN9 R3HDM4 CTSD OTUD3 THNSL1 CYP1B1 USP33 TBC1D26 FBRSL1 TFEC SESN1 TSC22D4 EML5 MPG SMIM19 MRPL42 EDIL3 ZNF445 CNGB3 ZNF563 PCSK5 OXCT2
ULK2 MPHOSPH9 EFNA1 BEX1 DISP2 RNF224 PHF10 ZBTB7B GABRB2 ZNF594 POU5F2 RASA1 SMAD4 PDIA5 PRAG1 HHLA2 RBM45 CALML4 NCDN SLC5A3 LAMA1 REXO1 ZNF7 FCHSD1 LPCAT2
RBPMS2 NUDT14 VCF2 MEIOB ZFP3 CPA2 ZBTB47 IL6R ABHD5 GDAP2 KCNH1 KDM1A SLC67A2 USP12 TRDMT1 NFE2 PENK THEM4 GTF2H5 GDF3 RAMP2 INF2 ADRB3 MXI1 UBE2E2
BMPR1A HTR3C IFT70B ZNF16 SH2B1 ECM2 PDE2A SOX30 CCDC134 PI4K2B TXNDC5 NKAPL TMEM50A PPP1R14D PDIA6 DMRTA1 IGIP SERPINA12 CDKL4 FILIP1 SGMS2 ASB13 CRAMP1 STX17 SERPINB12
SCAMP5 CD244 MOV10 PCDHGA7 DNAJB2 XPO6 METTL9 IRF2BP2 TTC13 TBPL1 MAG ZNF589 COMMD6 EIF4H CERS3 ZNF557 AK8 E2F7 CTNNB1 TRAM1 TAS1R1 IL17RD C12orf43 RAB27A PPP1R27
TTC23 FBXL6 MYH3 SCGB1D4 ZNF486 TMEM192 TMIGD1 ANKRD44 PLAUR LTK DMRT1 OBI1 RTN2 CSNK1G1 ACSBG1 CMKLR2 C6orf52 LARP4 KRT27 OTOA SETD3 GLA CD276 ARMC8 TYRP1
ENPP5 CCL25 AKR1B15 SPATA9 PPEF2 PLEC FBXO43 TMPRSS11A NPY2R SLC6A3 VPS50 PCDHA6 GKAP1 SELENOK MS4A1 CDYL2 SOCS5 TP53I3 ZNF25 MANEA MAPKAPK5 UBE3A QPCT GSTO2 OGA
FBXO39 ARL13B TCF7L2 CIMAP1D SULT4A1 CYLC2 PLXNB1 CHPT1 RNASE11 RFX3 MED13L FILIP1L ATP1A4 SMG9 IREB2 ACSL6 EGLN3 DOT1L FBXO11 ATP2B1 CASR AK1 EID2B ST8SIA3 CFAP161
C1orf210 ANGPTL3 ZNF701 VAT1L HRH3 TLR8 RASSF9 CIMAP1A RBM24 ACVR1C ANKRD30B CTXN3 ARG1 CCR6 TAL1 PRM1 SLC9A9 MAP3K7 KCNB1 KIAA1586 AP3M2 BMI1 RDH11 PPM1L DNASE2B
VSIG10 DAGLB TMEM259 WNK3 CFAP53 ANP32D ZNF322 IFT81 MCF2L2 DCST2 PCDHB1 TAS2R41 SVIP SAP25 CX3CR1 ZNF679 CLDN1 ITM2B DYDC2 ALKBH4 NKX2-3 RANBP9 CALU MPZL3 MSANTD2
BCKDHB GDPD2 GRB10 CSK GCA SLC13A3 INSYN2A CLBA1 ACAT1 ECI1 DEFA5 PRG4 H4C7 EPC2 COL17A1 GIN1 BTC RORC WDR45 LRBA ANKRD24 IDI1 TNFAIP2 KATNA1 KDF1
PDCD1LG2 ADCYAP1R1 IFT25 ANTXR2 PPIB LCN10 CLRN1 CXCL16 PDS5B MPPED1 CDC34 HK2 KDM4C PKDREJ LHX1 DSG3 NSUN7 BANK1 GLB1L PDE8A GLIPR1 TCERG1L ERI3 CCSER2 ZNF416
IL12B DYNLT2 ZNF547 PIK3CD GALNT8 ERI1 ALG6 CASZ1 ABI1 SERPINA10 CXCL13 TUBAL3 SYDE2 SLC11A2 GNAQ SH3BGRL2 MYL7 GABRB1 PIGT KCTD6 CPT1C CD44 SH3KBP1 ZNF615 CABIN1
NME5 FABP1 ARHGAP26 ATG2A C2orf15 BRDT RDH8 LCNL1 NUP42 MYL2 ART1 TADA2B RXRB TIMM21 DUS2 TAS2R43 NDUFA5 DDI2 S100A10 MAGEB3 PRDM7 TMEM135 FURIN TCAF1 D2HGDH
ZNF850 CDK13 SDF2 IFI30 RNF11 KEL TRMT11 IKBKG KAT14 EPS8L2 RING1 CCDC178 TMEM17 STARD6 RIOX2 SERPINB13 ZNF853 CEACAM4 PPP2R2B HINT3 NHERF4 ALMS1 SERTAD2 CIMIP2A GNAL
UQCC5 RCOR1 FOXQ1 NYAP1 TMEM71 DAO TVP23A CHPF2 ZNF880 RGL4 RETREG1 CMYA5 GARNL3 NUDT7 B4GALNT4 RNLS DYTN KIAA0319L TNFSF14 RHPN1 TIFA PLAC8 NEK4 FTO TEX12
ACADM KLRC2 CFAP300 C19orf67 ZNF814 SND1 LEO1 ELF1 CHD5 SOX9 LEMD2 ATP6V0E1 MRPL11 GALNTL6 TMEM237 CPD LYPD2 PRR11 CDK19 IGF1R ACSF3 MFSD6 KANK2 SRRD WFDC8
PAX4 CACNG3 MINAR1 NECAP2 ACCS APPBP2 CHMP4C USP22 RBM12 PAGE1 ALPI MSLN TMEM143 KYAT1 MTFMT CAPN15 CLDN17 ELK3 SLC60A1 PSTPIP1 TEX29 CCKAR TMEM220 IZUMO3 PAQR3
SERPINA9 FRMD7 ZDHHC21 WDR19 CCDC185 NEFM KRTAP20-1 GK5 ELAC1 PIGK ZNF230 TIE1 PPP4R3A PRKACA CSAG1 TMEM253 ALOX15B TSPAN9 TBXT WFDC3 CHKA JAKMIP3 CATSPERE LDOC1 FAN1
GCDH RGS19 SCRIB FADS6 TSPAN6 SLC7A1 HOXB2 NMNAT1 PALS1 RAB27B TMCO2 KLK11 NREP PLK5 ZBTB14 IL3 PRR15L ENPP2 CYP4V2 CILK1 ZNF586 ECRG4 TAS2R8 HYDIN HTR3B
EID3 BIK LRRC46 CHP2 R3HDM1 DPYSL2 KIFBP ZNF300 KCNAB2 TREX1 SNX9 ZP3 SKAP2 SLC37A1 DVL2 TIFAB C8orf33 SPAM1 PSG4 RSPH4A RAB4A MACROD2 CCDC38 LETM2 REXO4
GOLT1A ZNF26 OLR1 SSH1 RBL1 CBLN4 PHF3 MTA2 PACRG POU4F3 UPF3A SLC18B1 CFAP251 BTBD2 PPP6R3 MAPKAP1 PPBP OBSCN MMRN1 TPSAB1 BHLHA9 CTC1 TMEM100 PNP TMLHE
UNC79 DIRAS1 ITGB6 CHRNA2 VPS36 SERINC5 ADM5 ZNF346 USH1C GLP2R ZNF787 HSD17B11 TTC7A GRHL2 HMGCL SLC25A21 PHF19 ARMCX3 COL6A2 CTTNBP2NL KRTAP17-1 CER1 FAM111A C8orf74 LAMP1
H2BW2 FBXL4 MAD1L1 GARIN5A C5orf15 LCN15 DAZL PJA2 STRN SETD4 NPAS3 ENTPD1 NCSTN PTPRD VSIG1 SMAD7 CXXC1 SEC24D TCTN1 MIX23 TMEM128 TSPYL4 ZNF222 WAPL RAB11FIP2
DNAJC6 CORO1C ZKSCAN2 LCN8 KMT5B ZNF681 IRS2 PRRC2C TBC1D8B RAB18 C9orf152 RPA4 RANBP3 HGFAC TMPRSS11B PTTG1 LTF ARPC5L CCND3 COL6A1 CEP41 LAIR1 GPR20 NKAIN4 SLC12A2
RELL1 LYPD4 PRSS22 MMAB LRRC49 ASPDH HTR1E SFXN2 IDH3G GFUS CMTM1 DMRT3 GLRX SHANK1 LRRC40 PUDP USP28 MYB KCNK6 METTL24 BPIFC CEND1 PDE6B TANC1 FASN
SLC35E2B CIMIP1 UGT1A5 TRPV4 SEMA4B IL20 MAP7 DCAF10 TCL1A ADCY1 CDC42SE1 PLEKHF2 ANKRD18A TGFB3 DDX19B FCN1 CCDC175 PRRG3 KIFAP3 HNRNPD SLCO2B1 ERG RMDN3 ZNF84 MOB2
MTX1 TOX4 RILPL1 TEX19 HBP1 TMEM131L ZNF541 GJB2 ERICH1 L1TD1 FABP12 ZNF683 F10 LACTB2 TMEM91 DCUN1D5 OXT POGLUT2 EVA1C CDIN1 KLRF1 MAGEA12 WBP4 LBX1 CNTNAP3B
PHF20L1 IQCH MIB1 DCBLD2 CDYL VNN2 ACSL4 ZNF143 ZFP69 APOA1 REC8 ITPK1 ZPBP2 S100A2 B9D2 ACACA ALDH1L2 GPAM LETMD1 UFC1 IFT74

Link: https://depmap.org/portal/cell_line/ACH-000722
